Set: Tonsil-L2-Neutrophil Granulocytes
Species: Homo sapiens
Database: Enrichr library Azimuth 2023
Set type: marker genes of a cell type
Resource: https://azimuth.hubmapconsortium.org/

Genes (9):
- S100A12 (S100 calcium binding protein A12)
- CSF3R (colony stimulating factor 3 receptor)
- FCGR3B (Fc gamma receptor IIIb)
- FCER1G (Fc epsilon receptor Ig)
- S100A8 (S100 calcium binding protein A8)
- FCGR3A (Fc gamma receptor IIIa)
- S100A9 (S100 calcium binding protein A9)
- FCGR2A (Fc gamma receptor IIa)
- GLUL (glutamate-ammonia ligase)
